# SHC-mediated cascade:FGFR4

Organism: Homo sapiens
Source: miEAA, miRPathDB Reactome mature

microRNAs (13):
hsa-miR-365a-3p, hsa-miR-622, hsa-miR-200a-3p, hsa-miR-7109-3p, hsa-miR-152-3p, hsa-miR-27a-3p, hsa-miR-429, hsa-miR-543, hsa-miR-433-3p, hsa-miR-140-5p, hsa-miR-200b-3p, hsa-miR-4643, hsa-miR-4632-3p
